Organism: Homo sapiens
Source: Harmonizome dataset PFOCR Pathway Figure Associations 2024
Set type: pathway
Association: protein-pathway associations extracted from figures in published literature
Measurement: association by literature curation

Genes (12):
- CD28 (CD28 molecule)
- CD36 (CD36 molecule (CD36 blood group))
- CNST (consortin, connexin sorting protein)
- CTLA4 (cytotoxic T-lymphocyte associated protein 4)
- FOXO1 (forkhead box O1)
- FOXP3 (forkhead box P3)
- HIF1A (hypoxia inducible factor 1 subunit alpha)
- LPL (lipoprotein lipase)
- MYC (MYC proto-oncogene, bHLH transcription factor)
- PTEN (phosphatase and tensin homolog)
- STAT4 (signal transducer and activator of transcription 4)
- VHL (von Hippel-Lindau tumor suppressor)

Set: PMC11034130__F3
Lipid metabolism in tumor-infiltrating regulatory T cells: perspective to precision immunotherapy (Pathway Figure Optical Character Recognition, )
Study: PMC11034130
Link: https://pfocr.wikipathways.org/figures/PMC11034130__F3.html
